DEFB121 (Homo sapiens): relations recorded in curated interaction databases

DEFB121 interacts with CD40 (IntAct/BioGRID) [PMID 32296183]; CLEC2D (IntAct/BioGRID) [PMID 32296183]; COL6A2 (IntAct/BioGRID) [PMID 28514442, 33961781]; CPS1 (IntAct/BioGRID) [PMID 28514442, 33961781]; DYNLT2B (IntAct/BioGRID) [PMID 28514442, 33961781]; FAM209A (IntAct/BioGRID) [PMID 32296183]; FSTL1 (IntAct/BioGRID) [PMID 28514442]; GJA8 (IntAct/BioGRID) [PMID 32296183]; IL27RA (IntAct/BioGRID) [PMID 32296183]; LAYN (IntAct/BioGRID) [PMID 32296183]; LRRC25 (IntAct/BioGRID) [PMID 32296183]; NECTIN4 (IntAct/BioGRID) [PMID 32296183]; NHLRC3 (IntAct/BioGRID) [PMID 28514442]; OS9 (IntAct/BioGRID) [PMID 28514442, 33961781]; RNF123 (BioGRID) [PMID 29676528]; SEL1L (BioGRID) [PMID 33961781]; SSMEM1 (IntAct/BioGRID) [PMID 32296183]; SYNE4 (IntAct/BioGRID) [PMID 25416956]; TMEM67 (IntAct/BioGRID) [PMID 28514442, 33961781]; VWDE (IntAct/BioGRID) [PMID 28514442, 33961781].